Organism: Xenopus tropicalis
Source: Gene Ontology annotations
Aspect: molecular function
Evidence codes: IBA biological aspect of ancestor; IEA electronic annotation

Genes annotated directly (2):
- htr1e: enables, IEA
- htr1f: enables, IEA

Genes annotated directly: enables, IBA (5):
LOC100494476, LOC100496115, LOC100497949, lyl1, slc6a4

GO term: serotonin binding
Binding to serotonin (5-hydroxytryptamine), a monoamine neurotransmitter occurring in the peripheral and central nervous systems, also having hormonal properties.
Identifier: GO:0051378
Synonyms: 5-hydroxytryptamine binding
Parent terms: is a cation binding; is a amine binding; is a heterocyclic compound binding
